GO term: AMP salvage
Species: Mus musculus
Database: Gene Ontology annotations
Description: The chemical reactions and pathways resulting in the formation of adenosine monophosphate (AMP) from derivatives of it (either adenine, ADP or adenosine 3',5'-bisphosphate) without de novo synthesis.
Identifier: GO:0044209
Synonyms: adenosine monophosphate salvage; AMP biosynthetic process via salvage pathway
Parent terms: is a AMP biosynthetic process; is a purine ribonucleotide salvage
Aspect: biological process
Evidence codes: IBA biological aspect of ancestor; IDA direct assay; IEA electronic annotation; IMP mutant phenotype; TAS traceable author statement

Genes annotated directly (8):
- Ada (adenosine deaminase): involved in, IDA PMID:8064675
- Adk (adenosine kinase): involved in, IDA PMID:6978152; IDA PMID:819300; IEA
- Adsl (adenylosuccinate lyase): involved in, IDA PMID:25681585; TAS PMID:29079593
- Adss1 (adenylosuccinate synthase 1): involved in, IDA PMID:25681585; TAS PMID:29079593; IEA
- Adss2 (adenylosuccinate synthase 2): involved in, TAS PMID:29079593; IEA
- Aprt (adenine phosphoribosyl transferase): acts upstream of or within, IMP PMID:8864750 | involved in, IDA PMID:718989; IMP PMID:8864750; IMP PMID:9776749; IBA; 1 more
- Hprt1 (hypoxanthine phosphoribosyltransferase 1): involved in, IDA PMID:10037486; IDA PMID:25681585; IDA PMID:8064675
- Pnp (purine-nucleoside phosphorylase): involved in, IDA PMID:8064675
